# tyramine signaling pathway (GO:0071928)

Organism: Drosophila melanogaster
Source: FlyEnrichr library GO Biological Process GeneRIF Predicted zscore
Set type: genes predicted for the term from their co-expression with genes already linked to it

Genes (92):
2mit, 5-HT1A, 5-HT2B, Ace, Actbeta, Alk, Aplip1, Appl, Atpalpha, bchs, Blimp-1, brp, Cadps, CaMKII, CASK, Cds, cmpy, comt, Cow, cpo, cpx, Dap160, dlg1, dnc, Dop1R2,
Dscam2, Eip75B, elav, ey, fred, futsch, fwe, Galphao, Gfrl, Ggamma1, Hs3st-A, jeb, lap, Lar, Lgr1, List, mGluR, miple1, Nep3, Nf1, Nlg2, Nlg3, Nrx-1, nSyb, nwk,
Octalpha2R, pan, Pde6, pHCl-1, Pka-C1, Plc21C, pre-mod(mdg4)-AD, ps, Pur-alpha, Rab3, RabX4, Rbfox1, Rbp, rdgB, rg, RhoGEF3, robo3, Schip1, Sema1a, Sema2b, Shal, shi, sick, side, Sik2,
slgA, Snap25, sNPF, sns, stmA, Syn, Syt1, Syt4, tau, Ten-a, ths, Tob, tow, toy, unc-104, unc-13, wit
